Organism: Homo sapiens
Source: Enrichr library Rummagene signatures
Set type: gene sets mined from supplementary tables of open-access papers
Resource: https://rummagene.com/

Labelled up (911):
FBLN1 RASSF4 FABP4 COL1A2 DNAJB4 PDGFRB CYBRD1 SGCD TM6SF1 MAB21L2 PGM5 ADH1C ITGAM SUGCT SLC38A6 HECTD2 SGMS2 SPOCK1 APOD GASK1B CNTN4 ECRG4 CD59 PTX3 TNFSF4
DENND5A SSPN CLIC4 SYNDIG1 CD53 OLR1 SFRP2 MAML2 PRRX1 IL6ST CD109 MPDZ SERPING1 CLDN23 ANTXR1 IGFBP4 FSCN1 XYLT1 MSN FCGR3B RERG CFH CSF2RB PDLIM2 LRCH2
LBH CHST15 AKT3 ADH1A C3 IGFBP5 LXN NCF2 GXYLT2 SCN7A GBP1 PPP1R12B PECAM1 METRNL HACD4 PTPN14 ISG15 DAPK1 SELENOM IKBIP DST AHNAK PDLIM7 LPL BST2
FBXO32 SMARCA1 MT1X PDE4B FCGR3A ARMCX2 ARHGAP29 PLA1A DOCK8 ZEB2 BCHE MPEG1 PMP22 SPAG16 MXRA8 ITGAV ANGPTL2 SCPEP1 BICC1 COL16A1 PGM2L1 FKBP7 CD200 GJB2 LRRC32
BCAT1 PDZRN3 ULBP1 PEG3 GLIPR2 COL8A1 TMCC3 CDKN2A DCHS1 UST COL5A1 PLPP3 UBE2E2 ATXN1 GLIPR1 THBS2 SYNM PMEPA1 GPRASP1 ADAMTS1 NIBAN1 ACKR3 DEPP1 PPP1R14A PROS1
FCER1G PNMA8A COMP SYNPO GNG2 PRKCH AQP1 PLSCR4 TIMP1 OSTM1 COL3A1 CD248 FZD7 BAG2 SPHK1 DOK5 SLFN11 AXL MCEMP1 ADGRA2 SLC20A1 SERPINH1 MYH10 BGN MRGPRF
ENTPD1 BCL6 CLIP4 TGFB1I1 TIMP3 GPM6B GFPT2 APOE IGFL3 MAOB RCN3 ANXA1 SMIM3 TPM2 CLMP VIP VWF IFI44 PXDN CRIP2 YPEL3 AHNAK2 TSPAN4 PLAAT3 P2RX7
MAFB MMP9 GBP3 CNRIP1 FBLN5 CXCR4 CD163 VCL LOX CHGB GBP2 GADD45B ALDH1A3 PLAUR MX1 CTHRC1 KCNE4 GNG11 ISLR GNB4 NPHP3 CAP2 TFEC FERMT2 POSTN
CERCAM NTM LAIR1 VCAN HIP1 SLC16A4 ITPR1 PCSK5 TRPS1 SGCE C1S LMCD1 ELN TPSAB1 SERPINA3 ADAMTS2 SGK1 CSF1R PDZRN4 ETS1 HOOK3 DCBLD2 LY96 JAM3 KLC1
TSPAN2 CDH5 IRAK2 P2RY14 IFIT1 TMEM119 SYNC VGLL3 LTBP3 CCDC88A CPNE8 MGP GPR137B BNIP2 WBP1L GPX3 MYO5A SLC2A10 SPARC ZNF423 DUSP4 UCHL1 EVI2A TTC7B HS3ST3A1
LAMP5 SH3BP5 C1QC SRPX CAVIN3 MYCT1 SGTB EMILIN1 PDE1A ZBTB20 ADGRL2 GUCY1B1 TLR1 DDIT4 NID2 CCN4 C1R PDGFC F13A1 PNMA2 CHRDL1 RTL8B PDGFRL DPYSL3 COL12A1
LRRC15 LOXL1 KLF12 S1PR3 ZCCHC24 HCK CDKN2B RGS2 MT2A TNFAIP6 EMCN AMIGO2 ADCY7 STON1-GTF2A1L DACT3 PLA2G2A APBB1IP MMP13 SRGN BNC2 NNMT HDGFL3 CCN2 TWIST1 TIMP2
SOX7 EDNRA TUBA1A SLC43A3 RORA MYADM DOCK10 MYOF GPR183 NEXN MYLK ZBTB4 RDX ST3GAL6 OGN HCAR2 SDC2 SYNPO2 STC1 SLC66A3 LOXL2 IDS XAF1 IGFBP6 IGFL2
APOC1 ISM1 RFTN1 SOCS3 RUNX1T1 CALHM2 TLE4 TBC1D9 HSPB8 RBMS1 MNDA DLC1 EDIL3 TCEAL7 DNAAF9 GPC1 DPYSL2 SELENOP SCG2 RGCC PXDC1 GIMAP8 MICB PCDH7 CFL2
IGFBP3 B3GALNT1 MEF2C ELL2 CYS1 HCAR3 ARMCX1 SPARCL1 KLHL5 TYROBP IGDCC4 TSC22D3 OMD VEGFC HOXB2 LUM FAM114A1 FLNA HSD11B1 COL4A2 STOM AKAP13 THBD FKBP1B KLF9
TMTC1 SH3PXD2B SPP1 WIPF1 RASSF8 EML1 TREM2 ADIPOQ LAMB2 CCL8 TGFBR1 RAB31 SULF1 ENO2 PTPRM JAZF1 GJA1 MXRA7 TRIB2 FILIP1L MITF NREP HTRA1 GIMAP6 CLU
TMEM255A TMEM273 KANK2 TSHZ3 JAM2 QKI DPYD FGF7 MLF1 SLC1A3 EMP1 SCRG1 AMOTL1 BNIP3 HHIP GPC6 GPX8 RAI2 HAVCR2 DSE RUNX2 VSIG4 OSMR FPR2 CHN1
EPYC HOXA5 SCG5 GAS1 PLXDC2 MATN3 TNFSF13B BCL2A1 RFLNB WASF3 VIM LAIR2 CRYAB PLXND1 PPP1R3C NOX4 FRY CCL2 CCR1 CLEC7A ACTA2 ALOX5AP INHBA TMEM100 RTL8A
C1QB IGFL4 RBP4 PLA2G7 RCAN1 A2M SPART AKAP12 H1-2 SDR16C5 VCAM1 NRP1 KATNAL1 CCN1 TGFB1 PBX3 MMP3 EPHA3 EVL RAB8B MAGI2 TPST1 FOXO1 HTRA3 MAGEH1
DPT RAB23 CHST3 PRDM1 GSDME MDFIC PCDHB14 CFI SLC24A3 TMEM45A PNMA1 NT5E CHSY1 CPQ PLXNC1 SNX18 ADAM12 ASPN PCDH17 HSPB1 FAM171B SLC2A14 PDGFRA THEMIS2 TGFB2
UBE2QL1 FAM20C PKD2 ARL4C DHRS9 CACNA2D1 CYTIP SCARF2 DES MMRN1 CSGALNACT2 IFIT3 ECM2 ZFPM2 FHL1 MRC1 MEIS1 COL5A2 DKK2 HYCC1 LATS2 TUSC3 PLPP1 DKK3 RSPO3
TPSB2 RTL8C TAGLN LPAR1 FGFR1 EPB41L4A PTGIS GLT8D2 CRIP1 ABCA1 GULP1 CDH11 MLLT11 LAPTM5 PALMD MX2 LAMA4 F2R FGD6 TUBB6 TCEAL5 NAP1L3 CAMSAP2 COLEC12 MFAP5
PLK2 RCAN2 GPNMB ULBP3 CSRP2 KCTD15 PLPP4 CSGALNACT1 EGR2 MICU3 IFIT2 GPR34 RBM24 MARCO CD69 FN1 GJC1 ANTXR2 ITPRIP CAPG RARRES1 AGTR1 FPR1 LAMA2 NPY1R
PDPN CTSK RNF144A FXYD6P3 ZNF521 NDN CCDC80 C5AR1 LIMCH1 CPA3 RIT1 MS4A7 RASA3 LDB2 FOSL2 CYGB TFPI S100A4 DIO2 EFEMP2 MMP11 HSPG2 ST6GALNAC5 BOC GREM1
LAYN CILP PCOLCE FCGR2C AEBP1 RASSF2 LIX1L GPR65 SH3PXD2A TNC ABCA8 NRK KLF2 S100A8 CALCRL THBS1 TUBB2A EPB41L3 ERRFI1 FSTL1 ULBP2 IGFBP1 P3H1 CLEC4E CCL18
PYHIN1 MPRIP TFPI2 ADGRF5 SLIT2 BHLHE40 NPR3 KANK4 MMP19 CYBB LTBP2 CDC42EP3 BEX4 SLC14A1 TCF4 LAMC1 FGD5 DOCK4 COL11A1 KIRREL1 SULF2 EMP3 GLIS2 CSRP1 SLFN13
ITGA5 CNN1 AIF1 CHSY3 PALLD IRS1 ELK3 THY1 FXYD6 POGLUT2 EDN3 NUAK1 EVA1C MS4A6E FPR3 MINDY2 LTBP1 C1QA ADAMTS12 HLA-DRA NR3C1 MAP1B LRRC17 PAM SPON1
TYRP1 ROBO1 SLAMF8 RSAD2 PHTF2 FAM13C COL15A1 FEZ1 CTSL MS4A6A PLN GALNT15 MEIS2 MFAP2 SFRP1 TRPC1 MRC2 OLFML1 COL6A2 TPBG RELL1 CYP1B1 IL1R1 ANXA6 SERPINB5
ABI3BP SLC31A2 ZEB1 C1QTNF3 CLEC11A PRKD1 SCEL CREM AKR1B1 TGM2 TGFB3 RAMP1 MSR1 TRIM6 CCL3L3 PLAT MFAP4 ANKRD6 TWSG1 OLFML3 REEP3 THBS4 FAP KCNMA1 C7
CD93 PRXL2C SERPINE1 COL6A1 IL10RA ZSCAN18 BHLHE41 EGR3 CPE CCL3L1 GNAI1 IL1RN STON1 TMEM47 C3AR1 CMPK2 MAMDC2 GLIS3 CAVIN1 GIMAP4 ANPEP CAV2 MAP9 MMP7 RASGRP3
ADAMTS5 MYL9 GEM LMO2 FIBIN MMP1 PRICKLE2 LMOD1 AOC3 COL4A1 EVI2B ACSL1 CALB1 SIRPA AQP9 DIXDC1 BASP1 FBXL7 HEG1 PLEKHO1 TNS1 CHL1 TSPYL5 PEA15 SLC2A3
JCAD PDLIM3 SAMSN1 ACTG2 TREM1 LGALS1 ATP10A ALOX5 TIE1 FRMD6 MAP7D1 CMTM3 GSN CPVL SFRP4 SLC7A7 RGS1 FNDC1 OSBPL1A CLEC5A FZD1 DACT1 CTSV DUSP5 SYNE1
EOGT RCBTB2 NID1 FKBP14 FCGR2B ITGB2 PLAU CFD MOXD1 ITGA11 GUCY1A1 ADGRL4 HTR2B S100A13 SNAI2 PIK3AP1 ACP5 CYTH3 MCTP1 FLI1 ZNF532 HCLS1 CD86 CD14 FOXC2
SRGAP2 MN1 FOXC1 ADH1B CD55 OLFML2B COL18A1 ATP2B4 ENPP2 DBN1 COL6A3 ID4 RARRES2 HMCN1 CAV1 UPP1 TLR8 ANXA5 FBLN2 KIF26B CCL3 FMOD HSD17B6 LAT2 PTPRC
DUSP1 MMP2 PER3 WWTR1 CRISPLD1 HOXC6 DCN POFUT4 EFEMP1 IRAG1 MRAS CD36 SERPINF1 COL14A1 ITGBL1 CPEB4 SACS KCTD12 GPX7 MAF PLPPR4 CD84 HOPX PPP1R18 CRISPLD2
LHFPL6 DCLK1 CHI3L1 CHST11 COX7A1 TBCEL SHISA2 CTSE BMPR1B CDK14 RBPMS TCF21 NOTCH3 ITGA1 CRACD PHLDB2 PCDHB16 FCGR2A SAMD4A TMEM158 MEOX2 RAI14 MICA KLK10 IFI44L
FYN FGL2 CALD1 MYH11 IFIT1B TCEAL3 COL10A1 PRICKLE1 PRKG1 DDR2 STEAP4

Gene list: PMC8932555-pone.0264720.s003.xlsx-stromal DEGs-up expr-FBN1
Study: PMC8932555
